Cell type: Macrophage, Testis
Species: Mus musculus
Database: CellMarker 2.0
Cell Ontology: CL:0000235
Papers: Dissecting mammalian spermatogenesis using spatial transcriptomics. Cell reports 2021 (PMID 34731600)
Tissue: Testis
Condition: normal

Marker genes (2):
- Il1b (interleukin 1 beta): experiment (PMID 34731600)
- H2-Ab1 (histocompatibility 2, class II antigen A, beta 1): experiment (PMID 34731600)
